microRNA set: granzyme-mediated programmed cell death signaling pathway (GO:0140507)
Species: Homo sapiens
Database: miEAA, GO Annotations indirect mature

microRNAs (27):
hsa-miR-103a-3p, hsa-miR-122-5p, hsa-miR-1227-3p, hsa-miR-145-5p, hsa-miR-181a-5p, hsa-miR-181b-5p, hsa-miR-181c-5p, hsa-miR-181d-5p, hsa-miR-210-3p, hsa-miR-221-3p, hsa-miR-23a-3p, hsa-miR-23a-5p, hsa-miR-26b-5p, hsa-miR-27a-3p, hsa-miR-27b-3p, hsa-miR-3116, hsa-miR-335-5p, hsa-miR-34a-5p, hsa-miR-378a-3p, hsa-miR-4317, hsa-miR-4761-5p, hsa-miR-484, hsa-miR-615-3p, hsa-miR-6514-3p, hsa-miR-661,
hsa-miR-6894-3p, hsa-miR-7978
